Organism: Mus musculus
Source: MSigDB 2026.2.Mm, GO biological process

Members (45):
- Btrc (beta-transducin repeat containing protein)
- Cd3e (CD3 antigen, epsilon polypeptide)
- Cdk20 (cyclin dependent kinase 20)
- Fgfr3 (fibroblast growth factor receptor 3)
- Gas1 (growth arrest specific 1)
- Gli2 (GLI-Kruppel family member GLI2)
- Gli3 (GLI-Kruppel family member GLI3)
- Glis2 (GLIS family zinc finger 2)
- Gpc3 (glypican 3)
- Gpr161 (G protein-coupled receptor 161)
- Gpr37l1 (G protein-coupled receptor 37-like 1)
- Gsk3b (glycogen synthase kinase 3 beta)
- Herc4 (hect domain and RLD 4)
- Hhip (Hedgehog-interacting protein)
- Ift122 (intraflagellar transport 122)
- Kctd1 (potassium channel tetramerisation domain containing 1)
- Kctd11 (potassium channel tetramerisation domain containing 11)
- Kctd21 (potassium channel tetramerisation domain containing 21)
- Kctd6 (potassium channel tetramerisation domain containing 6)
- Kif7 (kinesin family member 7)
- Megf8 (multiple EGF-like-domains 8)
- Mgrn1 (mahogunin, ring finger 1)
- Mosmo (modulator of smoothened)
- Ncoa2 (nuclear receptor coactivator 2)
- Prkaca (protein kinase, cAMP dependent, catalytic, alpha)
- Prkacb (protein kinase, cAMP dependent, catalytic, beta)
- Prkcd (protein kinase C, delta)
- Ptch1 (patched 1)
- Ptch2 (patched 2)
- Rab23 (RAB23, member RAS oncogene family)
- Rack1 (receptor for activated C kinase 1)
- Rb1 (RB transcriptional corepressor 1)
- Rfx4 (regulatory factor X, 4 (influences HLA class II expression))
- Runx2 (runt related transcription factor 2)
- Sall1 (spalt like transcription factor 1)
- Sall3 (spalt like transcription factor 3)
- Serpine2 (serine (or cysteine) peptidase inhibitor, clade E, member 2)
- Sufu (SUFU negative regulator of hedgehog signaling)
- Tmed2 (transmembrane p24 trafficking protein 2)
- Traf3ip1
- Tulp3 (TUB like protein 3)
- Ubr5 (ubiquitin protein ligase E3 component n-recognin 5)
- Ulk3 (unc-51-like kinase 3)
- Vcp (valosin containing protein)
- Wnt7b (WNT family member 7B)

Gene list: GOBP_NEGATIVE_REGULATION_OF_SMOOTHENED_SIGNALING_PATHWAY
negative regulation of smoothened signaling pathway
Exact source: GO:0045879
